# Entorhinal area, medial part, ventral zone

Organism: Mus musculus (genes given as human orthologs)
Source: Harmonizome dataset Allen Brain Atlas Adult Mouse Brain Tissue Gene Expression Profiles
Set type: tissue
Association: gene-tissue associations by differential expression of gene across tissues
Measurement: gene expression by in situ hybridization

High expression (1379):
MYH11, RNF10, UBE4A, INTS7, SELENOT, E2F4, NCAM2, TNFSF4, CENATAC, IL27, CEP170B, NLRP6, PFKFB4, AGBL4, ADAM33, PLCZ1, CDRT4, LHX2, ERCC1, PRKCZ, NUB1, RPS24, MRPS31, FEM1A, HSD17B10,
CTR9, OAS3, ANKZF1, SSTR1, FKBP6, PDK1, SLC30A3, TRIM25, SERTM1, RRP7A, FBH1, MVP, POU2AF3, WDR5, GMPR2, FANCE, NEDD8, RXRG, CDH7, SHMT1, GJB2, DPY19L3, EFNA1, WDR13, FBRS,
TIMM17B, CPB1, PSMA1, KCNC4, PSPH, SAXO5, MYBBP1A, KCTD6, NCOA2, ACADVL, DNAJB12, MAPK3, WDR64, PSMD3, C8orf34, CDK9, ZNF627, ZAR1, CD2BP2, AGTR1, SELENOO, ZNF226, DRP2, XDH, CENPN,
ZDHHC6, ATP6V1C1, STN1, CLSPN, PRKRIP1, RAD54L, CIMAP1D, B3GNT4, GSPT2, YIPF5, RNF130, WDR74, TERF1, EIF3G, TRMT5, PAK3, FCHO2, NOAZFP, TRIM24, RRP15, IFT38, BCL2L2, PBX2, TXNDC9, CCDC169,
NNMT, WDR47, ABTB1, MTFP1, EFNA3, ANKRD10, RBM6, UNC5D, WSB1, MRPL27, MTCL3, GRXCR2, YAP1, SLC25A36, HSPB7, RNF207, ZXDC, SAA1, MYL6, LMBRD2, OSCP1, FOXG1, GMIP, CMTM4, DIO3,
SSR3, MED24, EYA1, GPR61, TRMT1, TAF9, TGFB3, ELOA, SLC26A2, FBXL6, TLE3, IGFBPL1, RNF121, SLC25A22, EML6, ERF, CBX3, XPOT, SWI5, KLF5, ZNF239, SH3BP4, CNOT1, SMPD4, ABHD16A,
LUC7L3, DMWD, FNDC7, YJU2, PLSCR4, SLC2A3, NUCB2, ZFP37, SMARCC1, OSBPL6, RGL1, SPPL3, UNCX, USP10, ATAT1, ARHGAP17, SLC35E1, TRH, EMC4, RSPO2, PTRH2, SENP2, XPO7, MATK, FGL1,
CENPT, RCC1L, CTPS2, GORAB, DPM1, PARD6B, GATB, PROZ, GORASP1, GINS3, THOC3, CD40LG, DPM2, THRB, SREBF2, MOXD1, LARP1, SIKE1, GPX6, MACO1, PTH2R, HINFP, THRA, VARS2, HPCAL1,
XRCC6, AP3M2, NDUFAF3, RARG, SLK, PDE9A, AP4B1, UBXN2B, CFI, MED29, UXS1, CFAP276, PLXNC1, ARHGDIA, PAX9, FAM90A1, FAM181B, NDN, GPATCH8, MPDU1, KCTD4, DHX32, C6orf141, RAB7A, DES,
OSBPL11, TMEM9, SGIP1, CCDC59, CCDC181, GTF3C1, CCT2, KHDRBS2, SIX1, EIF2B2, COPZ2, PRR12, STKLD1, LHFPL1, KIF15, CDC73, DOK2, MRPL40, ASIC2, CHCHD6, NUDCD3, GTF2E1, PLXND1, BOP1, ACTR2,
GCFC2, MDFIC, PTX3, ADCY9, TMC6, DYRK2, HOOK2, TBC1D10B, UCHL5, SNX18, AP2S1, CCNB3, TNPO3, NOL11, NVL, CREM, CLDN19, BTBD7, FGF4, MED30, DKC1, ZCCHC3, NCOR1, MTPAP, SPTLC1,
L2HGDH, PKIG, CPD, SHPK, EMC3, AP3M1, UGP2, SYT13, SNAP23, FIBCD1, OCLN, ANKRA2, SLC16A14, CYP8B1, ADGRL2, XRN1, SEPTIN6, MUCL3, REXO2, OTOL1, JUNB, RIBC2, MARS1, NUF2, SLC35A1,
GTF2A2, EIF3B, UBIAD1, RASAL1, GABRB1, TRPC4AP, RGS18, CABP2, XBP1, CRLS1, TRAPPC6B, EPHA3, ABCA8, ROR1, BHLHE23, N4BP2L1, EPB42, GDF9, AASDH, LMAN2L, ATF7IP2, ARHGEF9, CDH13, CNGA2, SNX12,
GALNT14, TEK, OGFOD1, SERBP1, SLC27A5, TMEM38A, HNRNPUL2, ZP2, PSMC3IP, SUGP2, HAND1, PRKD2, LYPD1, POFUT4, ABI2, GRHL1, PLD3, PXN, PUS10, ATP13A3, DNAJA4, CCNY, NDEL1, RBM10, MRPL52,
SERP2, PRR3, AHSG, CIMAP2, SNU13, HDGF, APOM, ALG5, MAPK8IP2, MAP2K4, GEMIN8, MAPKAPK2, TPP1, DND1, ARMH3, KCNV2, ARMC10, EGLN2, MPV17, DOK5, EME1, SHTN1, NOP56, CEP95, HNRNPD,
L3MBTL1, ADCY3, CARM1, OSBPL10, BEX1, GCC2, PGM2L1, WDR77, CCDC182, SDHB, TENM4, REV3L, TMEM87A, TRAF1, ELP5, POLE3, TTC14, IL25, F9, PRRC2B, CPNE2, THAP2, DPY30, BAZ1A, NKAIN2,
GPS2, TIPE3, PSMB5, RAD9B, NLE1, FBXO45, TTC28, COL23A1, PGM2, MAPRE1, CORO1A, NOTUM, BCAT2, CRNKL1, MUS81, PRDX2, EPS8L3, BROX, TRMT2A, ERLEC1, MOAP1, SLC38A7, RPS7, E2F2, AK2,
IFT122, PSMD11, ITPRID1, MAGEB5, DPCD, SLF2, AK5, GALNT11, NFU1, CLIP1, CSRNP1, NLGN2, PSMC2, SHISA4, MYO1H, ATG16L1, PTPN1, PPM1G, DENND1A, MAFF, ARMC7, IP6K1, IFT172, HSD3B7, DCN,
ALDH18A1, GDF6, PRPF38A, PRKCI, KRT23, DHX30, OMG, POMK, LYRM9, GXYLT2, NAA16, RCOR1, CMPK1, BARX2, ZDHHC5, SPRYD4, TECPR2, FXYD7, ATP4A, QTGAL, TGM5, VASH1, PER2, GNPAT, GTF2I,
FAM219B, LIMA1, SRGAP3, FOXB1, CROCC, TFPT, TDRD6, CACYBP, AK1, HACD2, DCBLD2, ATL1, CADPS2, DUS1L, XKR8, H2BC10, ANKLE2, KCTD18, COL7A1, RPRM, SP110, H2AC25, CPT1B, MEPCE, LRRC39,
TEX13A, TWSG1, PARP14, HECTD2, ADRM1, IL24, ENTPD5, RPL35, SGSM2, PSMA5, FAM178B, CBR4, SOWAHA, AUP1, SEC63, NDUFV3, GPRASP1, NDUFB7, HBS1L, CD53, PPOX, BID, TCEAL6, COL20A1, PIK3R5,
LLGL2, HPS4, PHKA2, SH3PXD2B, BTG3, FBXO6, EPHA5, NR2F1, HDAC4, CGREF1, NARS2, WDSUB1, ARID5A, RBM26, COPS8, TPM3, NR4A2, NDUFB6, ZNF319, BSN, SH3BP1, DLG5, RAPH1, NIPAL2, PTGER4,
ANAPC16, BPTF, TAOK3, HINT2, MPP2, FOXL1, LIM2, ACAD10, MIP, CDK7, CASKIN1, COX16, PITX3, OXTR, DNAJB11, STAT3, TSPAN33, HAUS3, TMEM39B, EDF1, KLK7, AXL, MAPK9, ANKRD46, DRAM1,
ZBTB17, TRPC4, PLSCR3, MRPS21, CRTC1, STK32B, CNOT6L, PQBP1, CA8, GON4L, FILIP1, KLHL3, DHX57, ESPNL, MAP2, PLBD1, ATAD1, LOC100129520, LRAT, ZNF593, PKIA, RTN4RL1, CD5L, CSAD, REEP6,
CXCL13, ZNF236, THAP1, CRTC2, PEA15, CNTROB, TMEM98, PSAP, HNRNPK, OLIG2, MTMR6, BMAL1, NABP2, HAUS8, LIPN, PTH, TMEM167B, MCRS1, TRUB1, PPM1J, GDA, CFAP53, MKLN1, PXDN, LGALS3,
ATP11B, CPLX4, P3H1, CCDC60, CD84, CUL9, OS9, RXRB, GPR85, PCDHA12, YPEL1, DMBT1, WDR12, ENTR1, FGD2, SLC44A3, TSPAN13, ACVR2A, GNPDA1, CCDC198, TMLHE, CTLA4, SNAI2, AVEN, METAP2,
MICU2, TBCE, GPRC5A, CER1, SLC6A7, ZNF787, TSHZ1, HMOX2, NOTCH1, IRF4, IKZF3, PRKAG2, SEC16A, ABHD5, ORC6, RNF185, ZC3H8, TMEM9B, MEP1A, KRT39, CPA3, SMYD3, KPNA3, KCTD16, ZC3H14,
SLC4A10, GABRA3, MAGI3, HEYL, SLC17A4, BCL9L, RANGAP1, RCSD1, TMEM255B, FSTL3, EGR2, GALNT18, NFIB, COMMD3-BMI1, RNF25, ESCO2, FOXD3, PPM1D, CYP46A1, GATA3, ATP1A1, GAL3ST4, PRDM10, TMEM35A, TCEAL9,
NUCKS1, TEX38, CCDC28B, JUN, FKRP, IL18BP, MPG, FERMT2, MCRIP2, FZD3, SRP14, SOX12, NOP16, CHEK1, ATP6AP1, MACC1, VPS37C, TMEM183A, RNF144B, TMEM40, RBFOX2, HSPA14, DPPA2, PSMD2, CDCA7,
MBD2, SPATC1, ARHGEF16, EFNA2, ILKAP, SELENOK, ACOX2, TMEM205, MRPL37, LRRC57, RSPO3, PRPF8, NIPAL1, ASTN1, RNPS1, MANBAL, MDGA2, PAICS, DYNC1LI1, KLRG1, INMT, TIMM10B, GLE1, EXOSC2, ELF2,
NQO1, SLCO2B1, ABRACL, KCNQ1, MYH4, STYK1, CXCR5, USH1C, PUM3, ASCC3, SF3A3, PHF23, ICA1, TRIM3, NTMT1, ZCCHC24, IDI1, KRI1, KLB, TIA1, FOXS1, FNBP4, HOXD1, PTPDC1, CXCR2,
AKAP11, PRG3, C3AR1, MAP2K2, RABL3, VAMP4, APLN, NCKAP1, CHD3, FLOT2, MRPL4, ACTC1, MYH14, SMARCA2, CHRAC1, CLEC11A, ACKR5, CRIPT, RRAGA, PLPPR1, NUDT21, GARIN5A, MRPL32, RTF2, TMEM218,
C12orf42, C1RL, TIMM22, EFCAB6, RMDN1, PCSK9, BTBD9, NAGA, NANS, TMPRSS11E, CEP15, PHYHIP, LRRC42, DCTN2, TEX47, ZNF395, MRPL11, ADCY8, HMCES, TM4SF4, BKGD, LANCL1, METTL6, TXNRD3, EGFR,
LRRN2, SH3BP5L, SLC25A35, SAR1A, CNBP, KRAS, CUL1, SF3A1, FYCO1, SORBS2, ABHD14B, GNPNAT1, KNG1, FGF13, PRKAR1A, ARHGEF28, MTMR4, ADAM21, CNNM1, ZDHHC8, VIL1, BRD2, EIF2B1, DBNL, HLCS,
MAML3, ZC3HC1, PGBDF, CD28, RUBCNL, HLF, CYP1A2, POC1A, KCNF1, SENP1, KDM6B, LCMT1, TRAM2, ZNF383, NAA20, CDC25A, TSC22D1, GCM2, UNC5A, MAN2B1, AKIRIN1, RPS6KB1, RNF122, RDH12, CKAP2,
MANSC1, SPNS2, B4GALT3, LARP7, FBXO28, UNC13B, NPHS2, C11orf58, YME1L1, ZBTB7A, LRRC8D, BTN1A1, HPCAL4, ITGB3, CHIA, UNC119, SLC15A1, KIFAP3, TCF4, PAPSS2, COA5, ATG10, UCMA, HSPB6, PHF10,
EEFSEC, PLXDC2, RCAN1, APAF1, TMC3, AEBP2, KCNG3, CALHM6, TOE1, CD226, SLC7A14, SLC2A9, BUD13, PGGT1B, CELF3, IDNK, CMTR1, ZFP92, ZNF473, TAL2, TMEM245, NPR3, OTULINL, SENP6, ORC2,
SLC2A10, SETD4, ANAPC13, ZSWIM3, ASF1B, MMADHC, PLPPR5, GOLGA2, MYBPC2, NAA40, TADA2A, IQCC, RGS14, STXBP2, DUSP26, CCND1, SIDT1, DENND1C, CMBL, CEP250, ASGR1, FAM241B, AURKAIP1, MBD4, SMG5,
PPP6R3, ZCCHC9, ADAMTS12, LAT2, XXYLT1, MCM3AP, PADI6, CFAP20, TMEM144, ARF6, EIF2AK3, DHX33, CLDN6, KDM6A, VPS4A, HHIPL2, USP16, DPAGT1, XRCC4, DIS3L2, NXN, ZNF316, RNPEPL1, GNG7, SDS,
SMOC1, APOBEC3B, SOCS6, RNF224, CACNA1E, RAB11FIP3, OSGIN1, ST14, CRIM1, SPATA31G1, ACOT12, LRRC56, VCPIP1, SF3B3, RNF2, CYP4F12, RPS6KA5, SLC25A12, ADGRB1, RALGPS2, REX1BD, HOXA9, APEX1, TAGLN2, DHDH,
NFX1, QTRT1, KDELR1, GADD45G, ANKRD49, IL17RD, PRKD3, HRAS, EIF4EBP2, AFG3L2, HAL, COX4I2, LRRC7, CEP55, ZDHHC21, DNAAF6, SIGLEC10, APH1A, MAT1A, CD247, PDZRN4, METRNL, FBXO16, GRIA3, SMPDL3B,
TMOD2, ZNF717, FGF6, EMILIN2, LRRC25, VMAC, SLC26A4, SCRG1, HDLBP, ZFP42, IGFBP1, MZB1, MCPH1, FBXW9, SLC25A44, RCC1, TERT, SLC25A21, REEP2, SBSN, CHRD, NLRP5, ADAMTS16, MACROD2, ZNF280B,
ADCY6, CCDC22, RASGEF1A, ABL2, TNRC6C, GFPT2, ZDHHC13, ZFC3H1, NT5DC2, VLDLR, IL18, FHIP1A, TSR3, TBC1D14, DENND10, MSX2, CCDC125, MARCKSL1, CASP7, ZNRF2, MET, PDHA1, GPATCH2, STMN1, GATA6,
SLC36A3, ZBTB40, ARPP21, SEC22A, POLA2, TSSC4, MCUR1, WDR18, SAP130, RAB12, ENTPD7, SDR42E1, PRXL2C, FOXJ3, MECP2, MRPL44, OLFML3, ITPRIPL1, FXYD5, RBM15, DUSP29, SLC16A2, MRPL36, CHMP2B, IPO13,
BIRC5, SUPT5H, PPP1R1B, RGSL1, KIF22, NAPA, ZNF346, NXNL1, SLC52A2, SLC17A9, GET4, NYAP1, PCNX1, ARL13A, MDH1, RBM20, DNAJC28, TIAM1, MAS1, DDX39B, NUP88, LIMD2, ASB6, CCN3, SIRT3,
ETS1, ZSWIM8, C2orf80, VRK2, USP15, KCNK10, TLE1, SLC12A3, LY6G5B, JPT1, PLA2G4F, SLC9A4, CTDSP2, YKT6, CRY2, ANGPTL4, SLC7A7, NAT14, DACH1, INTS13, LSG1, ATP6V0A2, SMAD5, APOA4, COLGALT1,
CALHM5, NPC1L1, AGFG2, MSR1, KRT12, POT1, C4orf50, TMEM202, MEP1B, PEX3, ZKSCAN8, WWTR1, NRAS, TCEAL5, IRX6, FANK1, MTERF4, ZMAT5, ERC2, TXNDC2, RSU1, TOX3, RAB24, BUB3, CALML5,
MELTF, PTPRK, SIGLEC9, ARHGAP24, JAZF1, HEATR3, IRGC, CERS3, CHRM4, ZNF282, PCDHGA12, OR51B6, ADGRF3, GPR68, MDK, C19orf25, FBLN2, PLAT, DCHS1, RFX3, OPN1LW, PIGA, CMKLR2, GHRL, ARSA,
HAX1, ACP2, RAB27A, ING4, ABHD11, RNASE4, ALKBH5, CENPK, DPF2, TMCO4, CARS1, QTRT2, GMDS, TAX1BP3, USP1, CNOT8, PLK1, CCDC148, CCDC43, LANCL2, MYADM, GPN1, SAV1, CPT1C, RNASE1,
CLEC4A, LTF, CPNE6, UBASH3A, AP5M1, CMAS, MPHOSPH6, XYLB, EPS8L1, SRSF2, R3HDM1, SAMSN1, CIMIP4, PDZD11, SLC26A8, PDGFA, FFAR2, ERGIC1, RPS15A, ELK1, WNT8A, MBLAC2, CTDSPL2, PRKG1, PDCD4,
FNDC3A, NME4, P4HA2, USP30, KRT5, HSPA12B, SLC9B1, BEST2, CALHM4, INTU, MORN3, TLR1, NAT8, JUND, RHBDF2, HMGCL, IRF2, SLC9A2, BBS7, SYVN1, GRK2, STARD3NL, ADGRG2, ZC3H3, PRG2,
SYT17, NKAP, MBTPS2, BLK, TUSC1, GRM7, PGBD1, PSMD12, RASSF2, LZTS1, IGFN1, TEKT3, MCM5, MEA1, CARD11, HCAR1, PPP2CA, ACKR1, LOC100130301, RAB17, ZNF112, CATSPERG, SOBP, GBP7, KDM4B,
RIPOR2, KIFC2, TEX12, B3GALT4, CNOT9, CNOT10, GSX2, CDC37, NUDT16L1, ANKS4B, AZIN1, ZNF326, SLC13A1, UCHL1, KCNIP2, SLC41A2, EPHA6, SAXO1, KIF6, CRP, RAN, ENOPH1, PELI1, AGA, WDR37,
UTP18, CLK4, ALAS1, RNF222, FCSK, NEURL4, GRB7, APBA2, MFGE8, DBN1, ACTN2, CEP72, SPATA2, TMEM256, GLO1, NIFK, RFX1, KRT77, PRKG2, PDE3B, FAM8A1, CD47, PDIA3, OTOF, TPK1,
RRAS2, DEGS2, PRSS37, USP53, MEX3D, SLCO4A1, EMC2, REEP5, PRELID1, SH3PXD2A, APP, DGAT2, LINS1, EIF3M, APLNR, RBM4B, SPECC1, POU4F3, SDCCAG8, PPP4R3B, PYROXD1, VIPR1, SYCE3, PRR23A, RBM41,
ZNF697, JADE1, SLC15A2, JMJD4

Low expression (243):
DACT1, CHRNE, RIPPLY2, SHOC1, ZSWIM2, NT5E, TEDC1, IFNGR1, TMEM169, RASAL3, SAMD10, PARP12, CSF1, THNSL1, GLB1L, LGI3, VIM, MAP2K6, SFXN5, EFHC2, ARHGEF40, ACBD3, USP6NL, PKHD1L1, KCNMB2,
LHFPL6, DNAH12, CDCA8, UBR3, ITGA7, ARFGEF2, MYO1A, INPP5A, CMC1, NEURL2, LSAMP, ATP8B1, FADS6, PTGFR, CTNS, SCAPER, TOM1L2, BEGAIN, CCDC120, PNPLA6, GRAMD2B, SLC12A2, CCDC191, KCNJ10, PDHB,
RNMT, PCYOX1L, STAG2, PSAT1, PHYH, CHD9, SUMO2, OPALIN, CRELD1, HJURP, CASQ2, CPED1, MRPL1, SZRD1, LRP1B, ISL1, PAX4, GEMIN6, METTL21C, TAGLN3, TMC7, RAD50, SLC4A3, ARL2BP, WIPI2,
BMF, ARHGAP31, ACTR1A, VSIG2, ARHGEF10L, MIDN, ERGIC2, CA14, STRAP, ST8SIA1, RUFY2, MYL9, FAM114A2, BCL2L1, RPL24, MSI1, SEPTIN4, BCL6B, SYNPO2L, SPN, TRIM16, PPM1N, COL12A1, MAP7D2, RBPJL,
BCKDHB, CPEB2, IGLON5, PRDX1, ENPP5, ZSCAN29, SETBP1, NDUFA12, RASGRP2, RPS6KB2, IMP3, DAAM1, RBMS1, PLIN3, NFATC2, HCN2, KIAA2013, ARHGAP30, DYRK1B, CFAP263, KLHL29, NCCRP1, PCDHB2, FLT3, SMG1,
GPATCH11, TMEM87B, CLDN11, LRIG3, DRAXIN, NIPSNAP1, TMEM250, PROM1, NANOS1, LYZL6, VWF, SNX14, GPANK1, UBE2Z, RAD17, TBC1D15, MORN2, MRPS15, ZBTB45, DNAJB8, TRIP4, PITPNM1, PHOSPHO1, OXLD1, CAPZB,
DESI1, DNAI2, UBE2E2, CHIC2, FHOD3, PCDHB11, SLC24A2, NSG1, SCN7A, CARMIL2, PLEKHM3, CXXC5, GSTP1, MID2, PPP2R5D, CLIC4, NOTCH2, HERPUD1, SLC27A4, SV2A, SOD1, ANXA6, FUT4, CLUH, TREX2,
GSTM1, CCM2, TIMM23, RPP30, FBXO44, CNTNAP1, TWNK, IDH3B, ITPKB, GPX4, MAGI2, COX4I1, SGK1, KLHL9, PNN, ARL3, ALMS1, C1orf50, FAM163A, CA2, ALDH2, PTK6, MKNK1, MCAM, H4C16,
GPR37L1, RSPO1, CD248, ATP6V0E2, OR52H1, FAM209B, SGCZ, PLEKHD1, AFP, RUNX1T1, KLHL7, ENO3, RPS14, GOLIM4, NIPAL4, KLK6, NIPBL, CDH5, BANF1, CYCS, PHF1, C8G, ADAMTSL3, SOX15, ELOVL5,
CCDC116, PPP1R9B, TRIM26, TTYH2, FAN1, PIP5KL1, KPTN, SH2D3C, IK, MBNL1, CLDN22, PHB2, ANTKMT, PSTPIP2, CORO6, ESAM, PLP1, MGAT5
